Organism: Homo sapiens
Source: miEAA, miRPathDB GO Cellular component mature

microRNAs (6):
hsa-miR-15a-5p, hsa-miR-15b-5p, hsa-miR-195-5p, hsa-miR-196a-5p, hsa-miR-6511b-5p, hsa-miR-6811-5p

microRNA set: smooth endoplasmic reticulum
